# negative regulation of neurotrophin production (GO:0032900)

Organism: Mus musculus
Source: miEAA, GO Annotations indirect mature

microRNAs (1):
- mmu-miR-425-5p
